GO term: albendazole monooxygenase activity
Species: Sus scrofa
Database: Gene Ontology annotations
Description: Catalysis of the reaction: albendazole + H+ + NADPH + O2 = albendazole S-oxide + H2O + NADP+.
Identifier: GO:0047638
Parent terms: is a oxidoreductase activity, acting on paired donors, with incorporation or reduction of molecular oxygen, NAD(P)H as one donor, and incorporation of one atom of oxygen
Aspect: molecular function
Evidence codes: IEA electronic annotation

Genes annotated directly (1):
- FMO3 (flavin containing dimethylaniline monoxygenase 3): enables, IEA
